Gene set: PMC4511109 F3
Species: Homo sapiens
Database: Enrichr library PFOCR Pathways 2023
Study: PMC4511109
Set type: genes read from a pathway figure of a published paper
Resource: https://pfocr.wikipathways.org/

Genes (12):
- CASP3 (caspase 3)
- CASP7 (caspase 7)
- CASP8 (caspase 8)
- CYLD (CYLD lysine 63 deubiquitinase)
- FADD (Fas associated via death domain)
- MLKL (mixed lineage kinase domain like pseudokinase)
- RELB (RELB proto-oncogene, NF-kB subunit)
- RIPK1 (receptor interacting serine/threonine kinase 1)
- TNF (tumor necrosis factor)
- TRADD (TNFRSF1A associated via death domain)
- TRAF2 (TNF receptor associated factor 2)
- TRAF3 (TNF receptor associated factor 3)
